Organism: Macaca mulatta
Source: Gene Ontology annotations
Aspect: biological process
Evidence codes: IBA biological aspect of ancestor; IEA electronic annotation; ISS sequence or structural similarity

Genes annotated directly (5):
- GJA3 (gap junction protein alpha 3): involved in, IEA
- GJB2 (gap junction protein beta 2): involved in, IBA; IEA; ISS
- GJA8 (gap junction protein alpha 8): involved in, IBA; IEA
- GJB6 (gap junction protein beta 6): involved in, IBA; IEA
- GJB4 (gap junction protein beta 4): involved in, IEA

GO term: gap junction-mediated intercellular transport
The movement of substances between cells via gap junctions. A gap junction is a fine cytoplasmic channel, found in animal cells, that connects the cytoplasm of one cell to that of an adjacent cell, allowing ions and other molecules to pass freely between the two cells.
Identifier: GO:1990349
Parent terms: is a intercellular transport
